Organism: Bos taurus
Source: Gene Ontology annotations
Aspect: biological process
Evidence codes: IEA electronic annotation

Genes annotated directly (1):
- PAX6 (paired box 6): involved in, IEA

GO term: pancreatic A cell development
The process whose specific outcome is the progression of a pancreatic A cell over time, from its formation to the mature structure. A pancreatic A cell is a cell in the pancreas that secretes glucagon.
Identifier: GO:0003322
Synonyms: pancreatic alpha cell development
Parent terms: is a epithelial cell development; part of pancreatic A cell differentiation
